Organism: Homo sapiens
Source: Enrichr library Enrichr Users Contributed Lists 2020
Set type: gene lists contributed by users
Resource: https://maayanlab.cloud/Enrichr

Genes (59):
ALDH1A1 APOC1 KIF11 IGHV3OR16-8 PPCS IGHV3-23 CHD4 RPL19 FLOT2 CSNK2B CUL2 CCDC6 ACADSB IGHV3OR16-10 TRAPPC3 UBE2NL RAB35 S100A4 IGHV3-21 SNX12 HBB DHX30 IGHV3-30-3 ACADS IWS1
IGHV3-43 IGHV3-53 KRT1 RAVER1 CYFIP2 ATIC IGHV3-30-5 TOMM22 IGHV3-64D GLB1 HBD FBLN1 SEC63 IGHV3-30 KCTD12 DYNLRB1 HSDL2 IGHV3-33 IGHV3-74 RPS15A IGHV3-9 PSMB6 IGHV3-66 HNRNPM GRPEL1
UBE2N IGHV3-64 UCHL3 IGHV3-13 SRP9 COPS3 IGHV3-20 PLCB3 TNPO2

Gene list: Plasma Microparticles Liver Cancer
